GO term: negative regulation of catabolic process
Species: Macaca mulatta
Database: Gene Ontology annotations
Description: Any process that stops, prevents, or reduces the frequency, rate or extent of the chemical reactions and pathways resulting in the breakdown of substances.
Identifier: GO:0009895
Synonyms: down regulation of catabolic process; down-regulation of catabolic process; downregulation of catabolic process; negative regulation of breakdown; negative regulation of catabolism; negative regulation of degradation
Parent terms: is a negative regulation of metabolic process; is a regulation of catabolic process
Regulates: negatively regulates catabolic process
Child terms with annotated genes: negative regulation of autophagy (63); negative regulation of collagen catabolic process (1); negative regulation of nucleotide catabolic process (12); negative regulation of amine catabolic process (1); negative regulation of protein catabolic process (99); negative regulation of glycogen catabolic process (2); negative regulation of lipid catabolic process (22); negative regulation of RNA catabolic process (75); negative regulation of DNA catabolic process (2); negative regulation of receptor catabolic process (2)
Aspect: biological process
Evidence codes: IEA electronic annotation

Genes annotated directly (1):
- ZDHHC7 (zinc finger DHHC-type palmitoyltransferase 7): involved in, IEA

Further genes annotated to more specific terms (267):
A0A1D5RGM0, A0A5F8AAQ7, A1CF, ACACB, ACTN3, ADARB2, ADGRB1, ADRA2A, AKT1, ALAD, ALK, ANGEL2, ANXA2, APOA2, APOBEC1, APOC1, APOC1A, AQP11, ATP2B4, ATRAID, AXIN2, AZIN1, AZIN2, BAG5, BAG6,
BCL2, BMF, BOLL, C12orf5, CAMLG, CBFA2T3, CBX4, CCAR2, CDK5RAP3, CIDEA, CIDEC, CLEC16A, CPTP, CSDE1, CSNK2A2, CST3, CTSA, DAB2IP, DAP, DAPL1, DAZL, DDRGK1, DFFA, DFFB, DHX34,
DHX36, DHX9, DKC1, DMPK, DND1, E2F1, EGFR, EIF3H, EIF4ENIF1, EIF4G1, EIF4G2, ELAVL1, ELAVL4, ENDOU, EP300, ETFBKMT, F7H478, FAM76B, FBLL1, FBP1, FBXL4, FBXO32, FEZ1, FEZ2, FHIT,
FLCN, FLNA, FMN2, FOXK1, FOXK2, FURIN, FXR1, GABARAPL2, GIPC1, HCAR1, HDAC4, HDAC6, HFE, HIPK2, HMGCR, HNRNPAB, HNRNPD, HNRNPU, HSP90AB1, HTRA2, IGF2BP1, IGF2BP2, IGF2BP3, IKBKE, IL10,
IL10RA, IL1B, INS, IRAK3, KAT2A, KAT2B, KDM4A, KLHL40, LAMP3, LAPTM4B, LARP1, LARP1B, LEP, LEPR, LOC100271729, LOC705256, LRPPRC, LRRK2, LYPLA1, MAD2L2, MAP1A, MAPKAPK2, MARCHF7, MCL1, MDM4,
MEIOC, METTL1, METTL14, METTL3, METTL4, MTM1, MTMR9, MTOR, MYD88, N4BP1, NAF1, NBAS, NCOR1, NELL1, NOCT, NOP53, NOS2, NQO1, NRDE2, OGT, OPHN1, PABPC1, PAIP1, PAK4, PARK7,
PARN, PDE3B, PFKFB1, PHAX, PHB1, PHF20L1, PHF23, PIN1, PINK1, PKP1, PKP3, PLIN1, PLIN5, PML, PPARA, PPP1R3B, PPTC7, PRKAA1, PRKACA, PRKCG, PRMT6, PRRC2A, PSEN1, PSMF1, PTPN3,
QKI, QSOX1, RBM24, RBM46, RBM47, RGP1, RIC1, RPL5, RPP21, RPTOR, RRAGA, RRAGB, RRAGC, RRAGD, SCFD1, SEC22B, SF3B3, SGTA, SIRT2, SIRT6, SLIRP, SMCR8, SNCA, SNRNP70, SNX12,
SNX3, SORL1, STAT3, STK33, STK38L, STYX, SVIP, SYNCRIP, TAB2, TAB3, TAF1, TARDBP, TBC1D14, TENT2, TENT4A, TENT5A, TENT5B, TENT5C, TENT5D, THRAP3, TIMP1, TIMP2, TIMP3, TIMP4, TIRAP,
TLK2, TMEM39A, TNF, TOB1, TPT1, TRAF2, TRAF3IP2, TRAF5, TRDMT1, TREM2, TRIM27, TRIM39, TRIM40, TRIM63, TSPO, TTC36, UBQLN4, UBXN1, UBXN2A, UCHL5, UFSP2, UPF3A, USP14, USP25, USP26,
USP30, USP36, USP38, USP5, USP7, USP8, USP9X, VHL, VIP, VPS13C, WAC, WDR20, WNK1, ZC3H14, ZCCHC17, ZFP36, ZKSCAN3
